calcium-activated cation channel activity
Canis lupus familiaris, Gene Ontology annotations

Enables the transmembrane transfer of an inorganic cation by a channel that opens when a calcium cation has been bound by the channel complex or one of its constituent parts.

Identifier: GO:0005227
Synonyms: calcium activated cation channel activity
Parent terms: is a monoatomic ion-gated channel activity; is a ligand-gated monoatomic cation channel activity
Child terms with annotated genes: calcium-activated potassium channel activity (11)
Aspect: molecular function
Evidence codes: IBA biological aspect of ancestor; IEA electronic annotation

Genes annotated directly (1):
- TRPM5 (transient receptor potential cation channel subfamily M member 5): enables, IBA; IEA

Genes annotated directly: enables, IEA (9):
PKD2L1, TMEM63B, CATSPER1, TMEM63A, TMEM63C, TRPM4, CATSPER2, CATSPER4, CALHM1

Further genes annotated to more specific terms (10):
- KCNK18 (potassium two pore domain channel subfamily K member 18)
- KCNMA1 (potassium calcium-activated channel subfamily M alpha 1)
- KCNMB1 (potassium calcium-activated channel subfamily M regulatory beta subunit 1)
- KCNMB2 (potassium calcium-activated channel subfamily M regulatory beta subunit 2)
- KCNMB3 (potassium calcium-activated channel subfamily M regulatory beta subunit 3)
- KCNMB4 (potassium calcium-activated channel subfamily M regulatory beta subunit 4)
- KCNN1 (potassium calcium-activated channel subfamily N member 1)
- KCNN2 (potassium calcium-activated channel subfamily N member 2)
- KCNN3 (potassium calcium-activated channel subfamily N member 3)
- KCNN4 (potassium calcium-activated channel subfamily N member 4)
